# Atrophy Of Corpus Callosum

Organism: Homo sapiens
Source: Harmonizome dataset DisGeNET Gene-Disease Associations
Set type: disease
Association: gene-disease associations curated from genetic association studies
Measurement: genetic association by data aggregation from genome-wide association and other genetic association studies

Genes (21):
AIMP1, ALDH18A1, ANPEP, ATP8A2, BCAP31, CACNA1E, CNTNAP1, DNM1L, EMC1, FA2H, GBA2, HSD17B4, IRF2BPL, KIF1A, L2HGDH, LMNB1, MAG, OPA1, PEX16, SPG11, STUB1

Link: https://www.disgenet.org/browser/0/1/0/C0431370
